GO term: putrescine oxidase activity
Species: Homo sapiens
Database: Gene Ontology annotations
Description: Catalysis of the reaction: H2O + O2 + putrescine = 4-aminobutanal + H2O2 + NH4+.
Identifier: GO:0050232
Synonyms: putrescine:oxygen oxidoreductase (deaminating)
Parent terms: is a diamine oxidase activity
Aspect: molecular function
Evidence codes: EXP inferred from experiment; IDA direct assay; IEA electronic annotation

Genes annotated directly (1):
- AOC1 (amine oxidase copper containing 1): enables, IDA PMID:12072962; IDA PMID:19764817; IDA (has input metronidazole) PMID:7626074; EXP PMID:8144586; 1 more
